Organism: Homo sapiens
Source: GenCC gene-disease validity submissions

Genes (1):
- ATP11A (ATPase phospholipid transporting 11A): moderate (autosomal dominant, Ambry Genetics); strong (autosomal dominant, PanelApp Australia) PMID:34403372 PMID:35278131

Disease: hearing loss, autosomal dominant 84
Identifier: MONDO:0030724
